microRNA set: mir-1911
Organism: Homo sapiens
Source: miEAA, miRBase Family precursor

microRNAs (1):
hsa-mir-1911
